premature menopause
Xenopus laevis, Alliance of Genome Resources disease annotations

An ovarian dysfunction that is the loss of normal ovarian function before age 40.

Identifier: DOID:10787
Synonyms: menopause praecox
Parent terms: is a ovarian dysfunction
Evidence codes: IEA electronic annotation

Associated genes (1):
- polg.L (polymerase (DNA) gamma, catalytic subunit L homeolog): implicated via orthology, IEA based on POLG (Hsa)
